PD083700
Homo sapiens, Probes & Drugs

Targets (4):
- NR3C2 (nuclear receptor subfamily 3 group C member 2): biochemical pActivity 7.68
- AR (androgen receptor): biochemical pActivity 6.54
- PGR (progesterone receptor): biochemical pActivity 6.1
- NR3C1 (nuclear receptor subfamily 3 group C member 1): biochemical pActivity 9.22; cellular pActivity 8.63
